Organism: Caenorhabditis elegans
Source: WormEnrichr library GO Cellular Component AutoRIF Predicted zscore
Set type: genes predicted for the term from their co-expression with genes already linked to it

Genes (200):
gyg-1, ndnf-1, ptr-14, acs-5, F32B5.7, jph-1, tax-6, itx-1, scav-1, idhb-1, Y69A2AR.18, aat-5, F44B9.2, srap-1, F53B3.6, daf-12, xbx-5, alh-6, F40A3.6, act-5, prk-1, kin-1, meic-1, F32B5.6, lec-3,
F35B12.9, vha-15, hif-1, prdh-1, vha-11, ZK470.2, hlh-11, F21D12.3, ucr-2.2, Y54F10AM.8, K09A9.6, acl-7, tpa-1, dlk-1, alh-5, asb-2, tyr-1, R07E3.1, adt-2, unk-1, got-1.2, mlc-1, hir-1, srlf-32, ifc-2,
exc-15, T21B6.3, T01E8.1, ifb-2, myo-1, fbxl-4, lev-11, mmad-1, dur-1, maph-1.1, cah-3, nhl-1, egl-8, F22E12.1, K02D10.1, tom-1, pde-6, nrfl-1, ztf-17, slc-25A10, kgb-1, ncx-2, ampd-1, vha-16, mca-2,
mlc-2, pfk-1.1, cah-4, saeg-1, ptr-8, haf-4, trak-1, asg-2, tni-4, idhg-2, ipgm-1, csq-1, ppm-2, C34F6.10, mct-4, acer-1, haf-9, hda-4, T12D8.9, glt-1, aldo-1, K02C4.5, nhr-88, F46G10.2, F07A11.4,
ifbp-1, spig-11, zyx-1, got-2.2, myrf-1, pho-4, bar-1, mef-2, C33D9.3, alp-1, lim-9, Y70G10A.3, soc-2, abts-3, zig-12, clik-2, ZK121.2, gfrl-1, ace-2, C04E12.4, vha-20, nhr-85, azin-1, col-166, F45D3.2,
unc-15, T23E7.2, ncx-1, mxl-3, B0303.11, pho-1, catp-7, K11D9.3, cpna-1, K02F3.2, kcc-2, arrd-14, nep-17, pde-4, aqp-7, xdh-1, drh-2, F09B12.3, sma-10, lfe-2, strt-10, F41C3.2, nep-22, acy-3, F49E2.2,
ifc-1, nkb-3, egl-15, ZK1321.4, faxc-2, ucr-2.1, fbxl-1, mup-2, vha-5, cpz-2, tps-1, sdha-1, Y15E3A.4, C18B2.5, let-756, kin-2, immt-1, unc-49, ceh-18, C23H3.2, atn-1, camt-1, ttr-18, klp-4, ctsa-2,
fozi-1, ZK809.8, mrp-1, myo-2, ncs-2, ncr-1, tric-1B.1, deb-1, mop-25.1, Y43E12A.2, pes-7, ZC190.4, vha-12, pgp-10, snf-3, madf-9, dnbp-1, pat-12, nep-11, nep-2, sir-2.2, tps-2, gas-1, rskn-2, gpd-2

Set: mitochondrial respiratory chain complex III (GO:0005750)
